Organism: Mus musculus
Source: miEAA, GO Annotations indirect mature

microRNAs (7):
mmu-miR-15a-5p, mmu-miR-181a-5p, mmu-miR-1949, mmu-miR-26a-5p, mmu-miR-34b-5p, mmu-miR-425-5p, mmu-miR-7b-5p

microRNA set: amino acid import (GO:0043090)
